Organism: Homo sapiens
Source: ChEA3, literature ChIP-seq library
Content: genes bound by the factor in one published ChIP-seq study

Putative targets (1833):
A2M, ABCA1, ABCA12, ABCC13, ABCC4, ABCG8, ABHD12, ABI1, ABLIM1, ABLIM3, ACAD11, ACADM, ACER2, ACKR2, ACKR3, ACP3, ACSL3, ACSM1, ACTRT1, ADAM6, ADAMTS19, ADAMTSL3, ADAT2, ADCY5, ADCY9,
ADD3, ADGRF2P, ADGRG6, ADGRL2, ADGRL4, ADIPOR2, AFAP1, AFF2, AFF3, AFTPH, AGO2, AGR3, AGTR1, AGTR2, AHCY, AHCYL1, AHR, AK5, AK7, AKAP13, AKAP6, AKR1D1, AKT1, AKT3, ALCAM,
ALDH7A1, ALKBH1, ALOX15, AMFR, AMIGO2, AMOTL1, AMOTL2, AMPD3, AMZ1, AMZ2P1, ANK3, ANKRD30A, ANKRD30B, ANKRD33B, ANKRD35, ANKRD36B, ANKRD46, ANKRD50, ANKRD6, ANKS1B, ANP32E, ANTXRL, ANXA1, ANXA2, ANXA3,
AP1AR, AP1S3, AP2S1, AP4E1, APOBEC3A, APOH, APOLD1, APPL2, AREG, ARFGEF1, ARFGEF2, ARFGEF3, ARHGAP10, ARHGAP21, ARHGAP26, ARHGAP32, ARHGAP42, ARHGAP5, ARHGAP6, ARHGEF28, ARHGEF38, ARID5B, ARL4C, ARL6IP1, ARMC9,
ARPP19, ARRB1, ARSJ, ASAP1, ASB7, ASCC3, ASGR1, ASPH, ASPM, ASXL1, ASZ1, ATF7IP, ATG4C, ATG5, ATIC, ATOSA, ATP10B, ATP11B, ATP23, ATP2C2, ATP5MC1, ATP5MC2, ATP5MC3, ATP6AP2, ATP6V0D2,
ATP6V1D, ATP6V1H, ATP8A1, ATP8A2, ATP8B4, ATP9A, ATXN7, ATXN7L1, AUTS2, AVPR1A, AXIN2, B3GNT5, B3GNT6, B4GALNT3, BAALC, BAHCC1, BAMBI, BANK1, BASP1, BATF, BBS10, BBS9, BCAS4, BCHE, BCKDHB,
BCL10, BCL2L11, BCL6, BCL7A, BCOR, BEGAIN, BFSP1, BFSP2, BICRA, BLTP3B, BMP5, BMPER, BOD1, BPIFA4P, BPNT2, BRD3, BRF2, BRI3, BRMS1L, BTD, BZW1, C1D, C1GALT1, C1QTNF9B, C2CD2,
C2CD4A, C8B, CA4, CAB39, CABLES1, CABYR, CACHD1, CACNA1C, CACNA1S, CACNA2D3, CACNG4, CACYBP, CADPS, CADPS2, CALCOCO1, CALCR, CALM2, CALML5, CAP2, CAPN13, CAPN2, CAPN9, CAPZA2, CARD11, CARTPT,
CASD1, CASP14, CAST, CAV2, CAVIN2, CBFA2T3, CBLB, CBLN2, CBR4, CBY2, CCDC148, CCDC34, CCDC47, CCDC51, CCDC59, CCDC71L, CCDC77, CCDC81, CCDC83, CCDC88C, CCDC91, CCN1, CCN4, CCNB2, CCND1,
CCNF, CCNG2, CCNO, CCNQP1, CCSER2, CD101, CD160, CD180, CD2AP, CD3E, CD47, CD5, CD55, CD83, CDC20, CDC20B, CDC25B, CDC25C, CDC42BPA, CDC42EP3, CDC42SE1, CDC50A, CDCA7, CDH12, CDH18,
CDH3, CDK1, CDK17, CDK6, CDKAL1, CDKN2B, CDKN2D, CEACAM1, CEACAM22P, CEACAM6, CEBPB, CELF3, CEMIP, CEMIP2, CENPA, CENPF, CEP112, CEP126, CEP350, CEP70, CERK, CERT1, CES5A, CETN1, CETN3,
CFAP144, CFAP65, CFL2, CFTR, CGN, CHD2, CHD6, CHGA, CHN2, CHRD, CHRM1, CHST11, CHST15, CHST7, CHSY3, CIBAR1, CIP2A, CIT, CKAP2, CKAP2L, CKAP5, CLCN3, CLCN4, CLDN1, CLDN11,
CLDN23, CLDN9, CLEC14A, CLEC18B, CLEC3A, CLIC5, CLINT1, CLIP1, CLIP4, CLLU1-AS1, CLMN, CLRN1-AS1, CLSTN2, CLTRN, CMIP, CNBD1, CNDP2, CNIH2, CNIH4, CNKSR3, CNNM2, CNOT4, CNST, CNTRL, COBL,
COG3, COL14A1, COL21A1, COL28A1, COL2A1, COL5A2, COL9A2, COMMD10, COMMD2, COMTD1, COPS8, CORO6, COX4I1, COX5B, COX8A, CP, CPEB4, CPLX2, CPN2, CPNE3, CRB1, CREB1, CREB3L1, CREB3L2, CRIM1,
CROCC, CROT, CRTC3, CRY1, CRYBG1, CRYBG3, CSAD, CSMD3, CSNK1A1P1, CSNK1G3, CST7, CSTA, CSTF1, CTCFL, CTNNA3, CTNND2, CTSL, CTTNBP2, CUEDC1, CUL1, CUL2, CUX1, CXCR4, CXXC4, CYP1B1,
CYP27C1, CYP2A6, CYP2D7, CYTIP, DAAM1, DAB2, DAD1, DAPK1, DCAF4L2, DCLK2, DCN, DCP2, DCSTAMP, DCTD, DDX60L, DEFA6, DENND11, DEPDC1, DEPDC1B, DEPDC7, DEPTOR, DESI2, DGKI, DGUOK, DHRS2,
DHX15, DIO2, DIO3OS, DIPK1C, DIRAS2, DISC1, DKK1, DKK2, DLEU7, DLG5, DMC1, DMD, DMRTA1, DMXL2, DNAH5, DNAI3, DNAJB13, DNAJB9, DNAJC1, DNAJC12, DNASE2B, DNPEP, DOCK4, DOK5, DOP1B,
DPF3, DPH6, DPP4, DPY19L1, DPY19L2, DPYS, DRAM1, DSCR8, DSG4, DST, DTL, DTWD2, DUSP10, DUSP6, DYNLL1, DYNLL2, DYNLRB2, DYRK2, DZIP1L, E2F6, E2F7, EBAG9, ECE1, ECHDC3, ECT2,
EDAR, EDARADD, EDEM3, EDN1, EEA1, EEF1G, EEF2K, EEIG2, EEPD1, EFHD1, EFNA5, EGLN3, EGOT, EGR3, EHBP1, EHF, EID1, EIF3H, EIF4B, ELF1, ELF3, ELL2, ELMO1, ELOVL2, ELOVL5,
EMC2, EMC3, EMCN, EMILIN2, EML4, EMP1, EMP2, ENC1, ENPP1, ENTPD6, ENTREP1, EPB41L4A, EPB41L4A-AS1, EPB41L5, EPHA4, EPS15, EPS8, EPYC, ERBB4, ERC2, EREG, ERG, ERI3, ERP27, ESR1,
ETNK1, ETNK2, EVA1A, EVL, EXOC4, EXOC6, EXOSC10, EXPH5, EXT1, EXT2, EYA2, EYS, EZH2, F13B, FABP12, FAM110A, FAM110C, FAM124B, FAM13A, FAM13A-AS1, FAM171A1, FAM174A, FAM178B, FAM180A, FAM20C,
FAM3C, FAM43A, FAM53B, FAM91A1, FANCL, FAT4, FBL, FBP1, FBP2, FBXL3, FBXO11, FBXO31, FBXO32, FBXO36, FBXO38, FBXO4, FBXO43, FBXO5, FBXW11, FEZ2, FEZF2, FGD2, FGD3, FGF10, FGF12,
FGFR2, FHAD1, FHIP1A, FHIP2A, FIGN, FILIP1, FILIP1L, FIS1, FLRT2, FMO5, FNDC3B, FNIP2, FOXA1, FOXA2, FOXC1, FOXD2, FOXJ3, FOXN4, FREM2, FRMD3, FRMD6, FRMD7, FSCB, FUT8, FUT9,
FZR1, G3BP1, G6PC2, GAB1, GABBR2, GABRA1, GALM, GALNT10, GALNT12, GALNT3, GALNT4, GALNT5, GALNT7, GALR1, GAPVD1, GAREM1, GARRE1, GAS2L3, GASK1B, GCM1, GCM2, GCNT2, GDF7, GEMIN6, GHSR,
GIN1, GJA3, GJA5, GLCCI1, GLDN, GLI2, GLI3, GLS, GLYATL3, GNA14, GNAQ, GNAT3, GNS, GOLM1, GPATCH2, GPD1L, GPD2, GPR149, GPR156, GPR22, GPR68, GPR84, GPR88, GPRC5A, GPRIN2,
GPSM2, GRAMD2B, GRB10, GRB14, GREB1, GREB1L, GREM2, GRHL2, GRHL3, GRIA3, GRID2, GRK2, GSAP, GSE1, GSK3B, GSTA3, GSTCD, GTF2E2, GTF2IRD1, GTF3C5, GTSE1, GUCA2B, GUCY1A2, GUCY2C, H1-10,
H2AX, H2BC17, H2BC4, HAO2, HAS2, HAS2-AS1, HCAR3, HCCS, HDAC2, HDGF, HECTD2, HEG1, HEMK1, HEPHL1, HERC3, HERC4, HERC6, HEY2, HGD, HIBADH, HIPK2, HIVEP3, HJURP, HJV, HMCN1,
HMGA2, HMGB2, HMGCLL1, HMGN5, HMHB1, HNMT, HNRNPA2B1, HNRNPA3, HOMER3, HOPX, HP1BP3, HRH2, HS3ST5, HSBP1, HSD17B4, HSF2BP, HSF5, HSH2D, HSP90AB4P, HSPA4, HSPB1, HTR1E, HTR2B, HTR7, HUS1B,
HYAL6P, HYDIN, ICA1, ICOS, ID1, ID2B, IER5, IGF1R, IGFBP3, IGFBP5, IGSF10, IGSF21, IGSF5, IL12A, IL12B, IL16, IL1B, IL1R1, IL31RA, IL38, IL6ST, IMMP2L, IMPA1, INCENP, INPP4B,
INSIG1, INSIG2, INSM1, INTS10, INTS12, IPCEF1, IQCH, IQCJ, IRAK3, IRF8, IRS2, ISL2, ISOC1, ITGA2, ITGA9, ITGB1, ITGB5, ITGB6, ITPR1, ITSN1, IVNS1ABP, IYD, JARID2, KAAG1, KANSL3,
KAT6B, KBTBD8, KCNC2, KCNH3, KCNJ13, KCNJ15, KCNJ3, KCNJ6, KCNJ8, KCNK1, KCNK10, KCNK17, KCNK2, KCNMB2, KCNV1, KCTD3, KDR, KIAA0319L, KIAA0408, KIAA1210, KIF20A, KIF23, KIF26A, KIF4A, KITLG,
KL, KLF10, KLF5, KLF6, KLHDC10, KLHL2, KLHL38, KLHL8, KLK12, KLK13, KLRG2, KLRK1, KMT2E-AS1, KMT5A, KPNA2, KRT18, KRT20, KRT3, KRT39, KRT7, KRT8, KRT80, KRT81, KTN1, KYNU,
LAMB1, LAMB4, LAMC1, LAMP3, LARGE1, LBH, LBX1, LCOR, LDHD, LDLRAD3, LDOC1, LEMD1, LEP, LGALS3, LGALS8, LGI1, LHCGR, LIG4, LIMCH1, LINC00052, LINC00222, LINC00626, LINC01194, LMNB1, LMNB2,
LMNTD1, LMO7, LMOD3, LMX1B, LONP2, LOXL1, LPIN2, LRATD1, LRATD2, LRBA, LRFN5, LRIG1, LRIG3, LRP1B, LRP2BP, LRRC18, LRRCC1, LRRK2, LRRN2, LRRTM3, LRTM2, LSM3, LSM5, LSM6, LTBP1,
LUM, LUZP2, LUZP6, LYN, LYPD6, LYPD6B, LYZL1, MAB21L2, MACF1, MACROD2, MAFK, MAGI1, MAL2, MALL, MAML2, MAML3, MAN1A1, MANBA, MAP10, MAP1LC3C, MAP2, MAP3K20, MAP3K8, MAP3K9, MAP7,
MAPK10, MAPK1IP1L, MAPKAP1, MARCKS, MAST4, MAT2A, MATCAP2, MAX, MAZ, MBIP, MBNL1-AS1, MBNL3, MBTPS1, MCCC1, MCCC2, MCF2L, MCHR2, MCUR1, MDFIC, MDGA2, MDH1, MEAF6, MECOM, MED13, MED13L,
MED9, MEF2C, MEGF9, MEIS1, MEIS2, MESP1, MET, METTL14, METTL15, MFSD1, MGAT4A, MGP, MGST1, MGST2, MICAL2, MIGA1, MIOS, MIR1203, MIR1204, MIR1206, MIR1208, MIR1246, MIR1252, MIR1258, MIR1289-2,
MIR129-1, MIR133B, MIR135A2, MIR148A, MIR181A1, MIR190A, MIR198, MIR2053, MIR21, MIR2117, MIR214, MIR218-1, MIR2278, MIR23B, MIR29B1, MIR30C2, MIR320B1, MIR320D2, MIR331, MIR421, MIR484, MIR488, MIR548G, MIR556, MIR561,
MIR569, MIR581, MIR583, MIR585, MIR603, MIR613, MIR617, MIR634, MIR653, MIR762, MIR885, MIR92B, MIR938, MIR944, MIR99A, MITF, MKI67, MKRN1, MKX, MLLT1, MLLT3, MMD, MME, MMP16, MMP9,
MMRN1, MNAT1, MOCS2, MORF4L2, MPDZ, MPHOSPH6, MPP7, MPPED2, MPZL1, MPZL3, MREG, MRPL42, MRPS27, MRPS30, MRPS35, MRPS9, MRTFB, MS4A7, MSI2, MSX2, MTA3, MTERF2, MTFP1, MTFR1, MTHFS,
MTMR12, MUCL1, MUSTN1, MX1, MYB, MYBPC1, MYBPC3, MYC, MYCBP2, MYL12B, MYO5C, MYO6, MYPN, MYRIP, N4BP3, NAA38, NAALADL2, NABP1, NACA2, NACA4P, NADSYN1, NALF1, NAMPT, NANOS1, NANOS2,
NANS, NARS2, NAV2, NBEA, NBPF15, NBPF9, NCAM2, NCEH1, NCKAP5, NCOA1, NCOA2, NCOA3, NCOA7, NDC1, NDUFB9, NDUFS4, NECAB1, NECTIN3, NEDD9, NEK10, NELL2, NETO1, NEURL1B, NEUROD1, NF1,
NF2, NFATC2, NFATC2IP, NFATC4, NFIA, NFIB, NFKBIZ, NFYB, NGF, NHLRC1, NHP2, NHS, NHSL3, NIBAN1, NIBAN2, NIPSNAP3B, NKAIN2, NKAIN3, NKX2-8, NLGN1, NMBR, NMD3, NME7, NOCT, NOL10,
NOTCH2, NOTCH2NLA, NOVA1, NOX4, NPAS3, NPFF, NPNT, NPTN, NQO1, NR1I2, NR2F2, NR3C1, NR4A2, NRCAM, NRIP1, NRP1, NRSN1, NSG2, NT5C1B, NT5C2, NTN4, NTSR1, NUAK2, NUCKS1, NUDT12,
NUDT16L2P, NUDT7, NUDT9, NUF2, NUFIP1, NUP85, NVL, NWD1, NXF1, NXPH1, NYAP2, OC90, ODAD2, ODC1, ODF1, OGDHL, OLFML2B, OMP, OPTN, OR13F1, OR1K1, OR2A25, OSBP2, OSBPL1A, OSBPL2,
OSGIN2, OSR1, OSTN, OTULINL, OXSM, P2RX4, P2RY1, P2RY2, P3H2, PA2G4P4, PABPC4L, PADI4, PAG1, PAK2, PALM2AKAP2, PALMD, PANK3, PAPSS2, PARD6B, PARP8, PAX1, PAX9, PBOV1, PCAT4, PCBD1,
PCBD2, PCDH9, PCDHGC5, PCGF5, PCMTD1, PCOTH, PDCD6IP, PDE1C, PDE3B, PDE4B, PDE4DIP, PDE5A, PDE7B, PDE8A, PDE8B, PDGFRL, PDHX, PDIA3P1, PDIK1L, PDK2, PDZRN3, PEDS1, PEF1, PELI2, PER1,
PERP, PGM2L1, PGPEP1L, PGR, PGS1, PHACTR3, PHAX, PHEX, PHF14, PIEZO2, PIK3C2G, PIK3R1, PIM1, PIN1, PIP, PIP4K2A, PIP5K1A, PITPNC1, PKIA, PKIB, PKNOX1, PKP1, PKP4, PLA2G3, PLA2G4A,
PLA2G4E, PLAC8L1, PLCB1, PLCB4, PLCE1, PLCL1, PLCZ1, PLD1, PLEKHA8, PLEKHD1, PLEKHF2, PLEKHH2, PLEKHM3, PLOD2, PLPP3, PLPPR5, PLSCR5, PLXNA1, PLXNA4, PLXND1, PM20D1, PMCHL1, PMEPA1, PMS2P3, PNMA1,
PNPLA4, PNPLA8, PNPT1, POC1B, PODXL, POF1B, POLD3, POLQ, POM121L12, POMC, POU1F1, PPARD, PPARG, PPFIA2, PPM1B, PPM1H, PPM1K, PPM1L, PPP1R1C, PPP2CA, PPP2R2A, PPP2R2B, PPP2R5C, PPP4R3A, PPY2P,
PRC1, PRDM4, PRDM6, PRDM9, PREX1, PRG4, PRICKLE2, PRIM2, PRKAG2, PRKCE, PRKCH, PRKCQ, PRKD1, PRLHR, PRLR, PROM1, PRSS16, PSD4, PSMC2, PSMD9, PSME4, PSRC1, PTDSS1, PTGER4, PTGIS,
PTGS1, PTH2R, PTP4A1, PTP4A2, PTPN1, PTPN13, PTPN14, PTPN21, PTPRF, PTPRG, PTPRJ, PTPRK, PTPRR, PWWP3B, PXDN, PYDC2, PZP, QSOX1, QTMAN, RAB10, RAB13, RAB27B, RAB3D, RAB9BP1, RACGAP1,
RAD18, RAD21, RAD23B, RAD51B, RAD54B, RAG2, RALGAPA2, RALGPS2, RAP2C, RAPGEF6, RAPH1, RARA, RARRES1, RASA2, RASEF, RASGEF1B, RASGRP3, RASSF3, RASSF8, RBM47, RBMS1, RBPJL, RBPMS, RCN1, RCVRN,
RDX, REEP4, REG3G, REL, RERG, RERGL, RETREG1, RFTN1, RFTN2, RFX7, RFX8, RGMB, RGS1, RGS16, RGS22, RHAG, RHO, RHOB, RHOBTB1, RHOH, RHPN2, RIMS1, RIMS2, RIN2, RIOX2,
RIPK4, RLBP1, RMND1, RMND5B, RNASE3, RNF126P1, RNF130, RNF149, RNF207, RNF24, RNF26, RNF32, RNF43, RNLS, ROCK2, ROPN1L, RPA3, RPE, RPL13AP20, RPL13AP3, RPL21P44, RPL22L1, RPL23P8, RPL39L, RPLP0,
RPRD1A, RPS10P7, RPS15A, RRM2, RSBN1L, RSPH14, RSPO2, RTKN2, RTN4RL1, RUMY4, RUNX1, RXRA, RXRG, RXYLT1, RYBP, S100A10, S100A11, S100G, SACK1B, SACK1D, SALL4, SAP30BP, SASH1, SATB1, SC5D,
SCAF11, SCAMP1, SCARNA27, SCARNA5, SCARNA6, SCCPDH, SCEL, SCGN, SCHIP1, SCLT1, SCNN1B, SCYL3, SDC1, SDCBP2, SEC14L1, SEC16B, SEC23IP, SEC31A, SEC61G, SECISBP2L, SELE, SEM1, SEMA3A, SEMA3B, SEMA3C,
SEMA3D, SEMA3E, SEMA4B, SENP5, SERBP1, SERINC5, SERPINI1, SETD6, SF3B3, SFMBT2, SFPQ, SFRP2, SFRP4, SGK3, SGMS1, SGPL1, SGPP2, SH2D4A, SH3BGR, SH3BGRL2, SHH, SHROOM2, SHROOM3, SIAH2, SIDT1,
SIK1, SIL1, SIM1, SIX1, SKA2, SLC12A2-DT, SLC13A1, SLC16A7, SLC16A9, SLC19A1, SLC19A2, SLC1A2, SLC1A3, SLC22A15, SLC22A23, SLC22A4, SLC24A3, SLC24A4, SLC25A13, SLC25A36, SLC25A51P1, SLC26A7, SLC28A1, SLC28A3, SLC2A1,
SLC2A12, SLC35A3, SLC35C1, SLC35D3, SLC35F5, SLC36A2, SLC37A3, SLC38A1, SLC38A2, SLC39A6, SLC40A1, SLC41A2, SLC44A1, SLC46A3, SLC4A10, SLC4A4, SLC67A2, SLC6A14, SLC7A13, SLC7A5P2, SLC7A8, SLC9A3, SLC9A4, SLC9A6, SLC9A7,
SLC9A8, SLCO4C1, SLITRK1, SLITRK6, SMAD3, SMS, SMYD2, SNCAIP, SNED1, SNORA11B, SNORA14B, SNORA33, SNORA59A, SNORA70E, SNORA70F, SNORA79, SNORD114-1, SNORD121B, SNORD127, SNORD56B, SNRPB2, SNRPE, SNTB1, SNTB2, SNTG1,
SNTN, SNX29, SNX31, SNX7, SOCS2, SOS1, SOSTDC1, SOWAHB, SOX2, SOX9, SP100, SPACA4, SPAG17, SPAM1, SPARCL1, SPATA31D1, SPATS2L, SPDEF, SPIN2B, SPINK1, SPINK14, SPINK5, SPINK6, SPOPL, SPP2,
SPRED2, SPRR2F, SPRY4, SPTB, SRGAP1, SRP19, SSBP2, SSPN, SSTR4, ST3GAL1, ST6GALNAC1, ST7L, ST8SIA1, ST8SIA4, ST8SIA6, STARD13, STARD3NL, STAT4, STAT5A, STEAP4, STK17A, STK17B, STK3, STK31, STOM,
STON2, STRADA, STT3B, STX16, STX1A, STXBP5, SUCLG1, SUCLG2, SUCNR1, SULF1, SULF2, SUMF1, SUMO1P1, SUPT3H, SVIL, SYCE1L, SYCP1, SYCP2, SYDE2, SYK, SYN3, SYPL1, TACC1, TAF13, TAF5,
TANC2, TANK, TAOK3, TAPT1, TARBP1, TARS2, TAS2R16, TATDN1, TAX1BP1, TBC1D12, TBC1D7, TBC1D8, TBC1D9, TBCA, TBL1XR1, TBX2, TC2N, TCF12, TCF7L1, TCHP, TCL1A, TCL6, TCP11L2, TEAD1, TEKT3,
TENT5A, TENT5C, TERC, TES, TESPA1, TEX2, TEX47, TFAP2A, TFAP2C, TFB2M, TFDP3, TFF1, TFPI, TFRC, TGFB2, TGFBR2, TGM4, TGOLN2, THADA, THEM4, THEMIS, THOC5, THRB, THSD4, THSD7A,
TIAM1, TIFA, TJP1, TKTL2, TLE1, TLE3, TLE4, TM2D1, TM4SF1, TM4SF18, TMCC2, TMCO5A, TMEM106B, TMEM117, TMEM130, TMEM135, TMEM150C, TMEM168, TMEM207, TMEM212, TMEM229A, TMEM229B, TMEM270, TMOD3, TMPO,
TMPRSS11E, TMPRSS2, TMPRSS4, TMTC1, TMTC2, TNC, TNFRSF11B, TNFRSF19, TNFRSF8, TNFSF10, TNFSF15, TNFSF8, TNIK, TNRC6A, TOM1L2, TOP1, TOP2B, TOX3, TP53BP2, TP53TG3, TP63, TPBG, TPCN1, TPRG1, TRAF1,
TRAK1, TRAK2, TRIM25, TRIM37, TRIM59, TRMT5, TROAP, TRPS1, TSC22D2, TSFM, TSG101, TSKU, TSPAN12, TSPAN5, TTC27, TTC33, TTC39B, TTF2, TULP1, TWSG1, TXNRD1, UACA, UBAC1, UBALD2, UBE2C,
UBE2E1, UBE2E2, UBE2G1, UBE2G2, UBE2R2, UBE2T, UBP1, UBR2, UBR5, UBTD2, UBXN11, UCHL1, UCHL5, UCP3, UGCG, UGDH, UGGT1, UGP2, UMODL1, UMPS, UNC50, UPP2, URB2, USP3, USP32,
USP40, USP44, USP54, USPL1, UST, VANGL1, VAV3, VCAN, VDAC1, VIL1, VIPR1, VIRMA, VMP1, VPS13B, VPS37C, VPS50, VPS54, VSTM2A, VTCN1, VWC2L, WAC, WASHC5, WDR41, WDR70, WDR74,
WDR75, WDR89, WDTC1, WIPI1, WNT2, WNT5A, WNT8A, WSCD1, WT1, WWC3, WWOX, XBP1, XRCC4, YOD1, YPEL2, YY1, ZAP70, ZBBX, ZBP1, ZBTB10, ZBTB40, ZBTB43, ZC2HC1A, ZC3H15, ZCCHC8,
ZDHHC13, ZDHHC17, ZDHHC7, ZDHHC8, ZFAT, ZFHX3, ZFP90, ZHX2, ZIC3, ZKSCAN5, ZMYND8, ZNF217, ZNF281, ZNF292, ZNF365, ZNF398, ZNF462, ZNF516, ZNF536, ZNF557, ZNF608, ZNF609, ZNF629, ZNF76, ZNF804A,
ZNF804B, ZNF833P, ZNF853, ZNF860, ZNG1C, ZNRF1, ZSWIM2, ZYG11A

Experiment (factor, PMID, method, cell type, species): FOXM1 26456572 CHIPSEQ MCF7 HUMAN
